positive regulation of acrosomal vesicle exocytosis
Canis lupus familiaris, Gene Ontology annotations

Any process that activates or increases the frequency, rate or extent of acrosomal vesicle exocytosis.

Identifier: GO:2000368
Synonyms: positive regulation of acrosome exocytosis
Parent terms: is a positive regulation of calcium ion-dependent exocytosis; is a positive regulation of reproductive process; is a regulation of acrosomal vesicle exocytosis
Regulates: positively regulates acrosomal vesicle exocytosis
Aspect: biological process
Evidence codes: ISS sequence or structural similarity

Genes annotated directly (1):
- ZP3 (zona pellucida glycoprotein 3): involved in, ISS
